Organism: Homo sapiens
Source: Enrichr library BioPlex 2017
Set type: proteins that physically interact with the named protein or belong to its complex
Resource: http://bioplex.hms.harvard.edu/

Genes (14):
CCNA2 CDK2 CUL1 NLN S100A8 SFN SKP2 SNAP29 YWHAB YWHAE YWHAG YWHAH YWHAQ YWHAZ

Gene list: SMTNL2
